Organism: Danio rerio
Source: ZFIN single-gene phenotypes, by affected structure or process
Aspect: biological process

Genes whose perturbation gives this phenotype (2):
- foxh1 (forkhead box H1): (disrupted) foxh1<pr1/pr1> ZDB-PUB-110609-58; (disrupted) foxh1<m768/m768> ZDB-PUB-110609-58
- tcf7l1a (transcription factor 7 like 1a): (increased occurrence) ml1Tg/ml1Tg + MO1-tcf7l1a ZDB-PUB-191202-3

Phenotype: axial mesodermal cell fate specification
The process in which a cell becomes capable of differentiating autonomously into an axial mesoderm cell in an environment that is neutral with respect to the developmental pathway; upon specification, the cell fate can be reversed.
Identifier: GO:0048327
Synonyms: axial mesoderm cell fate specification
Parent terms: is a mesodermal cell fate specification; part of axial mesodermal cell fate commitment
